Organism: Sus scrofa
Source: Gene Ontology annotations
Aspect: molecular function
Evidence codes: IBA biological aspect of ancestor; IEA electronic annotation

Genes annotated directly (1):
- NCL: enables, IBA; IEA

Genes annotated directly: enables, IEA (13):
- DDX3X (DEAD-box helicase 3 X-linked)
- FMR1 (Fragile X messenger ribonucleoprotein 1)
- IGF2BP1
- IGF2BP2
- IGF2BP3
- LARP6 (La ribonucleoprotein 6, translational regulator)
- PRRC2A (proline rich coiled-coil 2A)
- RPL26 (ribosomal protein L26)
- RPS13 (ribosomal protein S13)
- RPS14 (ribosomal protein S14)
- RPS3A (ribosomal protein S3A)
- RSL1D1 (ribosomal L1 domain containing 1)
- UTP23 (UTP23 small subunit processome component)

GO term: mRNA 5'-UTR binding
Binding to an mRNA molecule at its 5' untranslated region.
Identifier: GO:0048027
Synonyms: mRNA 5' UTR binding
Parent terms: is a mRNA binding
